# dGDP catabolic process

Organism: Macaca mulatta
Source: Gene Ontology annotations
Aspect: biological process
Evidence codes: IEA electronic annotation

The chemical reactions and pathways resulting in the breakdown of dGDP, deoxyguanosine diphosphate, (2'-deoxyguanosine 5'-diphosphate).

Genes annotated directly (1):
- NUDT18 (nudix hydrolase 18): involved in, IEA

Identifier: GO:0046067
Synonyms: dGDP breakdown; dGDP catabolism; dGDP degradation
Parent terms: is a purine deoxyribonucleotide catabolic process; is a purine deoxyribonucleoside diphosphate catabolic process; is a deoxyribonucleoside diphosphate catabolic process; is a dGDP metabolic process
